# roof plate rhombomere 7

Organism: Danio rerio
Source: Alliance of Genome Resources curated wild-type expression
Aspect: zebrafish anatomy

Roof plate that is part of rhombomere 7.

Genes expressed here (1):
- wnt1 (wingless-type MMTV integration site family, member 1): (Pharyngula:Prim-5, RNA in situ) PMID:15659486

Identifier: ZFA:0000951
Parent terms: is a anatomical entity; is a portion of tissue; part of rhombomere 7; part of roof plate rhombomere region
